Organism: Gallus gallus
Source: miRDB v6.0
Method: targets predicted by MirTarget, scored from 50 to 100; a score above 80 is most likely real

Predicted targets, score 80 to 90 (135):
KCNMB4 THSD4 CEP55 KIF1B HMBOX1 CIB2 ARID5B LARP4 RB1CC1 RHOH EEA1 PNISR MN1 REEP2 JAK1 DSG2 ANKRD9L AGMO CNTN5 DDX5 UNC50 ERG GNE CDYL2 KPNA3
NETO1 MCOLN2 LPL OGFRL1 TRAF3 CD109 NUFIP1 ARHGEF7 MGME1 NCAM2 SRCIN1 COX19 C3orf70 DIO2 PPP1R19L ZDHHC23 GCLM CLEC3A FRRS1L ERC1 LYSMD4 HHIP YIPF6 LIN28A LTK
CREB3L1 CALB2 SLC30A4 PER2 KCNK7 PBX3 MSRB1 AMPD3 SDF2L1 LYRM1 LOC422276 CNOT6L ATP8B3 LSM12 USP40 NFAT5 EYA4 VSTM2A HOMER1 FBXO9 TMEM163 HDAC4 RUNX1T1 ARHGAP5 CCDC170
BMPR2 CEP44 C1orf21 A1CF UNK C5orf24 QSER1 TRIO FBXO30 ZBTB20 CENPU YAF2 BCL7A WDR27 DAB2 THAP1 CRKL SEMA6A SLCO1B1 NRF1 IYD AUH KLF7 MXRA5 IL1RL2
ABL1 SELENON FHOD3 SDC3 CREB3L3 WDR11 NUDT4 XKR4 TEDC1 TBC1D32 PIK3C3 LDHD CPZ GPC4 WWTR1 FBRSL1 DDX24 NHLRC3 PRKCI ZIC1 ADRB2 SENP7 NRG2 DNM3 THRB
NR5A2 WAC SLC1A7 EPSTI1 CXCR9 GPR180 RNF138 CADM2 SYT14 THNSL2

Predicted targets, score 90 to 100 (51):
- ABCA5 (ATP binding cassette subfamily A member 5)
- ALKBH1 (alkB homolog 1, histone H2A dioxygenase)
- ANAPC10 (anaphase promoting complex subunit 10)
- APP (amyloid beta precursor protein)
- ATP6V1A (ATPase H+ transporting V1 subunit A)
- BEND4 (BEN domain containing 4)
- BPIFB2 (BPI fold containing family B member 2)
- C21orf91 (C21orf91 homolog)
- CHIC1 (cysteine rich hydrophobic domain 1)
- COL26A1 (collagen type XXVI alpha 1 chain)
- CPT2 (carnitine palmitoyltransferase 2)
- CREB3L2 (cAMP responsive element binding protein 3 like 2)
- EGLN3 (egl-9 family hypoxia inducible factor 3)
- EIF4E (eukaryotic translation initiation factor 4E)
- ENTPD4 (ectonucleoside triphosphate diphosphohydrolase 4)
- FAM83D (family with sequence similarity 83, member D)
- GNAQ (G protein subunit alpha q)
- GRID2 (glutamate ionotropic receptor delta type subunit 2)
- GUCY1A2 (guanylate cyclase 1 soluble subunit alpha 2)
- HDAC9 (histone deacetylase 9)
- HOOK3 (hook microtubule tethering protein 3)
- INO80D (INO80 complex subunit D)
- KAT6A (lysine acetyltransferase 6A)
- KCNJ6 (potassium inwardly rectifying channel subfamily J member 6)
- KLHL15 (kelch like protein 15)
- LOC422643 (uncharacterized LOC422643)
- LOC428851 (fatty acid desaturase 1-like)
- LOC768589 (baculoviral IAP repeat-containing protein 5.1-like)
- LOC771515 (uncharacterized LOC771515)
- MGAT4C (MGAT4 family member C)
- NAF1 (nuclear assembly factor 1 ribonucleoprotein)
- NPAS3 (neuronal PAS domain protein 3)
- NSFL1C (NSFL1 cofactor)
- NTRK2 (neurotrophic receptor tyrosine kinase 2)
- OSBPL3 (oxysterol binding protein like 3)
- RCOR1 (REST corepressor 1)
- RHOBTB3 (Rho related BTB domain containing 3)
- SESN3 (sestrin 3)
- SHISA9 (shisa family member 9)
- SLC8A3 (solute carrier family 8 member A3)
- SMC4 (structural maintenance of chromosomes 4)
- SSBP2 (single stranded DNA binding protein 2)
- STKLD1 (serine/threonine kinase like domain containing 1)
- TBCA (tubulin folding cofactor A)
- TENM3 (teneurin transmembrane protein 3)
- TMEM9B (TMEM9 domain family member B)
- UBQLN1 (ubiquilin 1)
- WWP1 (WW domain containing E3 ubiquitin protein ligase 1)
- XKR6 (XK related 6)
- ZCCHC2 (zinc finger CCHC-type containing 2)
- ZDHHC21 (zinc finger DHHC-type containing 21)

Transcript models since retired from RefSeq, score 80 or more (159):
XM_015294806 XM_015282770 XM_015281323 XM_015288380 XM_015288384 XM_015277815 XM_425553 XM_015300547 XM_015291261 XM_015279875 XM_015286093 XM_015275682 XM_015291632 XM_015280252 XM_015281325 XM_015276814 XM_015289091 XM_015278959 XM_015292588 XM_015280251 XM_015275345 XM_015291257 XM_015299236 XM_015289068 XM_015285818
XM_419869 XM_015281326 XM_015287818 XM_015278705 XM_015282602 XM_015291258 XM_015289088 XM_015289096 XM_015284687 XM_015284690 XM_015285120 XM_015280420 XM_004943723 XM_015291262 XM_015281426 XM_004941881 XM_015289072 XM_425084 XM_015275671 XM_015283467 XM_015289941 XM_015283859 XM_015282815 XM_015294810 XM_015282433
XM_015291263 XM_015289090 XM_015274672 XM_015291267 XM_015276131 XM_015289089 XM_015283857 XM_015280105 XM_004937931 XM_015297124 XM_004942276 XM_015299497 XM_015289087 XM_015282353 XM_015294809 XM_015281832 XM_015295993 XM_015286157 XM_421333 XM_015284689 XM_015291266 XM_015286758 XM_015281833 XM_015280266 XM_421005
XM_015281080 XM_015277811 XM_015286180 XM_015279889 XM_015287282 XM_015288382 XM_004936761 XM_015286786 XM_015276129 XM_015282771 XM_015283854 XM_004935338 XM_015291623 XM_015282814 XM_015282354 XM_015286433 XM_015287823 XM_015280265 XM_423146 XM_015289359 XM_015294475 XM_015291260 XM_015292584 XM_001235100 XM_015294463
XM_015301090 XM_015281427 XM_015283860 XM_015281424 XM_015276816 XM_015276539 XM_015299496 XM_015281836 XM_015281423 XM_015291634 XM_015292936 XM_015285126 XM_015285145 XM_015291265 XM_015291663 XM_015294807 XM_015289832 XM_015300252 XM_015276134 XM_015288323 XM_015288379 XM_015291259 XM_015286800 XM_015289828 XM_015291633
XM_015287550 XM_015282776 XM_004941906 XM_015288381 XM_015295338 XM_015281831 XM_015284688 XM_015274682 XM_015282080 NM_205499 XM_015276130 XM_015282357 XM_015276619 XM_015278214 XM_015285935 XM_015299495 XM_004936759 XM_015277812 XM_015291264 XM_015282604 XM_015281838 XM_015285934 XM_416915 XM_015280267 XM_004945938
XM_004937046 XM_015300256 XM_015282606 XM_004945565 XM_015292585 XM_015276132 XM_015292586 XM_015286793 XM_015297109

microRNA: gga-miR-1582
